aimed
Homo sapiens, Harmonizome dataset GeneRIF Biological Term Annotations

Set type: biological term
Association: gene-biological term associations from literature-supported statements describing functions of genes
Measurement: association by literature curation

Genes (180):
NOD1, TP53, CHI3L1, SLC6A4, VKORC1, PGR, BCL2, MYC, CXCL8, GSTM1, TRPV5, VEGFA, MCM3, MIR34A, FKBP5, RHOA, MMP1, NOS3, ALK, PIR, RAD51D, WNK4, IL6, RD3, IFNGR1,
TPH2, MSH6, MMP9, IL10, WFDC2, VMP1, NOX4, SEMA3E, PROX1, S100A9, PTGES, BRCA1, HSP90AA1, PYY, ABCB1, RECQL, PRNP, PRMT5, CFTR, IFNL3, INS, LTC4S, YAP1, ARRB1, THBD,
PLXND1, CYP2B6, USP28, APOA1, CRP, ERCC1, DRD2, STAT5A, MMP2, EGF, MIR155, FKBP4, SLC6A3, ARRB2, LDLR, LILRB1, MIR21, PPARA, MET, TNFRSF1B, PTK2, SHH, IGF2, CST3, APP,
CCND1, APOE, PTGER4, TNFSF11, TRPV1, CREBBP, RASGRP1, LEP, TNFRSF11B, NR1I2, FCGR2A, NPPB, PSEN1, MLH1, GATA3, IFNL2, NHS, EPAS1, CCK, MIR15A, ESR1, PDCD1LG2, CYP2C9, IL1RN, S100A4,
MSH2, AHSG, CCL5, NFE2L2, CRYAA, ANXA2, ABCG2, HSPB1, CTSC, CRIPTO, FAS, PLIN1, CALCRL, LIPE, PTGS2, GSTT1, CCNE1, CDK4, TNF, IGFBP2, PTGER2, ESR2, PRKCD, GRK2, NODAL,
CTF1, MIR27B, BMPR2, PAX6, ERBB2, PF4, DAB2, GSTP1, ANGPT2, PSIP1, UGT2B17, BRCA2, SIRT1, CCL2, MIR16-1, CASP3, MIR103A1, PEA15, NFKB1, KRAS, SRC, CDK2, POSTN, MCAM, CCR5,
APOA5, KLK3, DHFR, VCAM1, UBE2C, PTEN, ACVR1, TMEM8B, CCAR2, LEPR, E2F1, HDGF, SLC5A1, ASPN, APOD, WWTR1, BACE1, NOS2, MYBL2, EGFR, APOC3, STAT5B, CXCL10, MCM7, SIAH2,
TNC, IL17A, HLA-G, CXCL9, HSPA1A
